PGAM5 (Homo sapiens): relations recorded in curated interaction databases

PGAM5 interacts with ACE2 (BioGRID) [PMID 36057605]; AGO4 (IntAct/BioGRID) [PMID 19167051]; AIFM1 (IntAct/BioGRID) [PMID 27218139, 29568061, 34079125]; ALDH16A1 (BioGRID) [PMID 31536960]; ANKRD55 (BioGRID) [PMID 31620119]; ANLN (BioGRID) [PMID 31586073]; APP (IntAct) [PMID 30664241]; AR (BioGRID) [PMID 32814769]; ASB10 (BioGRID) [PMID 24337577]; ASB14 (BioGRID) [PMID 24337577]; ASB18 (BioGRID) [PMID 24337577]; ASB3 (BioGRID) [PMID 24337577]; ASXL1 (IntAct/BioGRID) [PMID 27705803]; ATXN3 (BioGRID) [PMID 30455355]; BAP1 (IntAct/BioGRID) [PMID 27705803]; BARD1 (BioGRID) [PMID 22990118]; BCL2L1 (BioGRID) [PMID 17046835]; BIRC2 (BioGRID) [PMID 23201124]; BIRC3 (BioGRID) [PMID 30948266]; BLK (IntAct/BioGRID) [PMID 31980649]; BMI1 (IntAct/BioGRID) [PMID 24457600, 34316702]; BRCA1 (BioGRID) [PMID 25184681]; BRD3 (BioGRID) [PMID 30554943]; BRD4 (BioGRID) [PMID 31239290]; BRD7 (BioGRID) [PMID 30940648].
PGAM5 interacts with BRD8 (BioGRID) [PMID 31753913]; BRD9 (BioGRID) [PMID 31753913]; BTF3 (BioGRID) [PMID 33644029]; BTRC (BioGRID) [PMID 36199071]; CANX (IntAct/BioGRID) [PMID 29568061]; CAPZB (BioGRID) [PMID 35271311]; CBL (BioGRID) [PMID 36470425]; CCDC8 (BioGRID) [PMID 24711643]; CCNF (BioGRID) [PMID 33729478, 36114006]; CCP110 (IntAct) [PMID 35709258]; CDC34 (BioGRID) [PMID 29564676]; CDK2 (IntAct/BioGRID) [PMID 26496610]; CDK5RAP2 (IntAct) [PMID 35709258]; CDK7 (BioGRID) [PMID 36042349]; CEP135 (BioGRID) [PMID 34079125]; CEP170 (IntAct) [PMID 35709258]; CEP192 (IntAct) [PMID 35709258]; CEP63 (IntAct) [PMID 35709258]; CFTR (IntAct) [PMID 36012204]; CHCHD3 (BioGRID) [PMID 31536960]; CHCHD4 (IntAct) [PMID 26387864]; CHD3 (BioGRID) [PMID 28977666]; CHMP4B (BioGRID) [PMID 31586073]; CHMP4C (BioGRID) [PMID 31586073]; CIC (BioGRID) [PMID 29844126].
PGAM5 interacts with CIT (BioGRID) [PMID 31586073]; CLEC14A (BioGRID) [PMID 23979707]; CLUAP1 (BioGRID) [PMID 29615496]; COL18A1 (BioGRID) [PMID 31536960]; COPS5 (IntAct/BioGRID) [PMID 21145461]; CORO1B (BioGRID) [PMID 31536960]; COX4I1 (BioGRID) [PMID 34079125]; CUL3 (IntAct/BioGRID) [PMID 17046835, 21145461, 35563538]; CUL4B (IntAct/BioGRID) [PMID 21145461]; CYLD (BioGRID) [PMID 27591049]; DCPS (BioGRID) [PMID 29478914]; DDRGK1 (BioGRID) [PMID 32807901]; DDX24 (BioGRID) [PMID 35864588]; DIABLO (BioGRID) [PMID 32877691]; DNAH12 (BioGRID) [PMID 24337577]; DNAJB6 (BioGRID) [PMID 33957083]; DNAJB8 (BioGRID) [PMID 33957083]; DNAJC10 (BioGRID) [PMID 31536960]; DNM1L (IntAct) [PMID 22265414]; DOT1L (BioGRID) [PMID 35850772]; DVL2 (BioGRID) [PMID 36398662]; DYRK1A (BioGRID) [PMID 30773093]; ECT2 (BioGRID) [PMID 22990118, 31586073]; EDEM1 (BioGRID) [PMID 32423001]; EFTUD2 (BioGRID) [PMID 28515276].
PGAM5 interacts with EGLN3 (BioGRID) [PMID 26972000]; EIF4A3 (IntAct/BioGRID) [PMID 23084401]; EMC7 (BioGRID) [PMID 31536960]; EP300 (BioGRID) [PMID 33742100]; ESR1 (IntAct/BioGRID) [PMID 21182205]; ETF1 (BioGRID) [PMID 29395067]; EZH2 (BioGRID) [PMID 36517590]; EZR (IntAct/BioGRID) [PMID 29568061]; FANCD2 (BioGRID) [PMID 31180492]; FBP1 (BioGRID) [PMID 32041737]; FBXW7 (BioGRID) [PMID 33658012]; FGR (IntAct/BioGRID) [PMID 31980649]; FN1 (IntAct/BioGRID) [PMID 19738201]; FZR1 (BioGRID) [PMID 33306668]; G3BP1 (BioGRID) [PMID 26777405]; GALNT2 (BioGRID) [PMID 31536960]; GATA4 (BioGRID) [PMID 35182466]; GLI1 (BioGRID) [PMID 26603838]; GTF2F2 (IntAct/BioGRID) [PMID 30021884]; H4C1 (BioGRID) [PMID 30804502]; H4C11 (BioGRID) [PMID 30804502]; H4C12 (BioGRID) [PMID 30804502]; H4C13 (BioGRID) [PMID 30804502]; H4C14 (BioGRID) [PMID 30804502]; H4C15 (BioGRID) [PMID 30804502].
PGAM5 interacts with H4C16 (BioGRID) [PMID 30804502]; H4C2 (BioGRID) [PMID 30804502]; H4C3 (BioGRID) [PMID 30804502]; H4C4 (BioGRID) [PMID 30804502]; H4C5 (BioGRID) [PMID 30804502]; H4C6 (BioGRID) [PMID 30804502]; H4C8 (BioGRID) [PMID 30804502]; H4C9 (BioGRID) [PMID 30804502]; HABP4 (BioGRID) [PMID 28695742]; HAUS1 (BioGRID) [PMID 23443559]; HCK (IntAct/BioGRID) [PMID 31980649]; HDAC5 (BioGRID) [PMID 21081666]; HDAC6 (BioGRID) [PMID 35676659]; HDGF (IntAct/BioGRID) [PMID 21907836]; HDLBP (BioGRID) [PMID 36244648]; HECTD1 (BioGRID) [PMID 33711283]; HSD17B4 (BioGRID) [PMID 31536960]; HSF1 (BioGRID) [PMID 36339263]; HSPA1A (IntAct/BioGRID/HPRD) [PMID 16169070]; HSPA1B (IntAct/BioGRID/HPRD) [PMID 16169070]; HSPA7 (BioGRID) [PMID 16169070]; HUWE1 (BioGRID) [PMID 25147182]; ILF3 (BioGRID) [PMID 31536960]; JUN (IntAct) [PMID 25609649]; KATNIP (IntAct) [PMID 26714646].
PGAM5 interacts with KBTBD4 (BioGRID) [PMID 33417871]; KEAP1 (IntAct/BioGRID) [PMID 17046835, 18387606, 19615732, 28416489, 30126895, 34591642]; KHSRP (BioGRID) [PMID 31536960]; KIF14 (BioGRID) [PMID 31586073]; KIF20A (BioGRID) [PMID 31586073]; KIF23 (BioGRID) [PMID 31586073]; KLF16 (IntAct/BioGRID) [PMID 35140242]; KTN1 (BioGRID) [PMID 31536960]; L1TD1 (IntAct) [PMID 25702638]; LARP7 (BioGRID) [PMID 29845934]; LGALS9 (BioGRID) [PMID 31995728]; LIMA1 (BioGRID) [PMID 31536960]; LMNA (IntAct/BioGRID) [PMID 29568061]; LRRC59 (BioGRID) [PMID 31536960]; LRRC8E (IntAct/BioGRID) [PMID 30021884]; LRRK2 (IntAct) [PMID 31046837]; LUC7L2 (BioGRID) [PMID 34907164]; MAGOH (IntAct/BioGRID) [PMID 23084401]; MAP1B (BioGRID) [PMID 35777956]; MAP3K5 (IntAct/DIP) [PMID 19590015]; MAVS (IntAct) [PMID 32433485]; MDC1 (BioGRID) [PMID 22990118]; MEN1 (BioGRID) [PMID 35850772]; MEPCE (BioGRID) [PMID 29845934]; MIB1 (BioGRID) [PMID 31462741].
PGAM5 interacts with MICAL3 (IntAct) [PMID 27528609]; MIR106A (BioGRID) [PMID 28431233]; MIR106B (BioGRID) [PMID 28431233]; MIR107 (BioGRID) [PMID 28431233]; MIR10B (BioGRID) [PMID 28431233]; MIR128-1 (BioGRID) [PMID 28431233]; MIR141 (BioGRID) [PMID 28431233]; MIR145 (BioGRID) [PMID 28431233]; MIR15A (BioGRID) [PMID 28431233]; MIR16-1 (BioGRID) [PMID 28431233]; MIR18B (BioGRID) [PMID 28431233]; MIR200B (BioGRID) [PMID 28431233]; MIR205 (BioGRID) [PMID 28431233]; MIR206 (BioGRID) [PMID 28431233]; MIR20B (BioGRID) [PMID 28431233]; MIR21 (BioGRID) [PMID 28431233]; MIR214 (BioGRID) [PMID 28431233]; MIR25 (BioGRID) [PMID 28431233]; MIR34A (BioGRID) [PMID 28431233]; MIR451A (BioGRID) [PMID 28431233]; MIR93 (BioGRID) [PMID 28431233]; MIRLET7A1 (BioGRID) [PMID 28431233]; MIRLET7A2 (BioGRID) [PMID 28431233]; MIRLET7B (BioGRID) [PMID 28431233]; MIRLET7E (BioGRID) [PMID 28431233].
PGAM5 interacts with MIRLET7F1 (BioGRID) [PMID 28431233]; MMGT1 (BioGRID) [PMID 31536960]; MRPL58 (IntAct/BioGRID) [PMID 20186120]; MST1R (IntAct/BioGRID) [PMID 35384245]; MTMR4 (BioGRID) [PMID 28675297]; MYC (BioGRID) [PMID 29467282, 35013218, 36424410]; MYCN (BioGRID) [PMID 35013218]; MYH7B (IntAct/BioGRID) [PMID 26496610]; NCAPD3 (IntAct) [PMID 29028794]; NCBP1 (IntAct) [PMID 32960270]; NCBP3 (IntAct) [PMID 32960270]; NDC80 (BioGRID) [PMID 34079125]; NEK4 (IntAct/BioGRID) [PMID 25798074]; NF2 (BioGRID) [PMID 26549023]; NFE2L2 (BioGRID) [PMID 18387606]; NFX1 (BioGRID) [PMID 31059266]; NINL (BioGRID) [PMID 26485645]; NKX2-1 (BioGRID) [PMID 28192407]; NME1 (IntAct/BioGRID) [PMID 31980649]; NR2C2 (BioGRID) [PMID 30463901]; NTRK1 (BioGRID) [PMID 25921289]; NUPR1 (BioGRID) [PMID 32780723]; ODF2 (IntAct) [PMID 35709258]; OSBPL10 (IntAct/BioGRID) [PMID 19615732]; OTUD1 (BioGRID) [PMID 35941131].
PGAM5 interacts with PAGE4 (BioGRID) [PMID 32698014]; PAK1 (IntAct/BioGRID) [PMID 31980649]; PAXIP1 (BioGRID) [PMID 22990118]; PCBD1 (IntAct) [PMID 20195357]; PHB1 (BioGRID) [PMID 31177901]; PHB2 (BioGRID) [PMID 31177901, 31536960, 34079125]; PIH1D1 (BioGRID) [PMID 28515276]; PINK1 (BioGRID) [PMID 21151955, 31177901]; PKP2 (BioGRID) [PMID 31536960]; PLEKHA4 (BioGRID) [PMID 31091453]; POC5 (IntAct) [PMID 35709258]; POLD1 (BioGRID) [PMID 27684187]; POLR2C (BioGRID) [PMID 34079125]; POU2F1 (BioGRID) [PMID 27465491]; PPP1CC (BioGRID) [PMID 30344098]; PRC1 (BioGRID) [PMID 31586073]; PRKAR1A (IntAct/BioGRID) [PMID 31980649]; PRKN (BioGRID) [PMID 24244333, 35256949, 35509820]; PRMT1 (BioGRID) [PMID 34728620]; PRPF8 (BioGRID) [PMID 28515276]; PXN (IntAct/BioGRID) [PMID 31980649, 34079125]; RAF1 (BioGRID) [PMID 36244648]; RANBP9 (BioGRID) [PMID 35833506]; RBX1 (BioGRID) [PMID 17046835]; RECQL4 (BioGRID) [PMID 29229926].
PGAM5 interacts with RHBDD1 (BioGRID) [PMID 36857408]; RIPK1 (IntAct) [PMID 22265414]; RIPK3 (IntAct) [PMID 22265414]; RMND5A (BioGRID) [PMID 29911972]; RNASE10 (BioGRID) [PMID 31536960]; RNF113A (BioGRID) [PMID 35819319]; RNF123 (BioGRID) [PMID 29676528]; RNF2 (BioGRID) [PMID 24457600]; RNF31 (BioGRID) [PMID 27545878]; RNF5 (BioGRID) [PMID 34735734]; RNPS1 (IntAct) [PMID 17353931]; RPS6KA3 (IntAct/BioGRID) [PMID 31980649]; RRBP1 (BioGRID) [PMID 31536960]; RRP1B (IntAct) [PMID 20926688]; SCARB2 (IntAct/BioGRID) [PMID 30833792]; SERBP1 (BioGRID) [PMID 28695742]; SETDB1 (IntAct/BioGRID/HPRD) [PMID 16169070]; SFXN1 (BioGRID) [PMID 34079125]; SH3BGRL (IntAct/BioGRID) [PMID 31980649]; SHARPIN (BioGRID) [PMID 28775156]; SIRT7 (BioGRID) [PMID 22586326]; SLX4 (IntAct/BioGRID) [PMID 19596235, 31495888, 37071664]; SMURF1 (BioGRID) [PMID 34662580]; SNIP1 (BioGRID) [PMID 30404004]; SNRNP70 (BioGRID) [PMID 29802200].
PGAM5 interacts with SOCS6 (BioGRID) [PMID 28883622]; SOX6 (IntAct/BioGRID) [PMID 35140242]; SP7 (IntAct/BioGRID) [PMID 35140242]; SPRTN (BioGRID) [PMID 33567341]; SQSTM1 (BioGRID) [PMID 30581152]; STIP1 (BioGRID) [PMID 33239621]; STRN (IntAct/BioGRID) [PMID 24366813]; STRN3 (IntAct/BioGRID) [PMID 24366813]; SUZ12 (BioGRID) [PMID 24457600]; TGOLN2 (IntAct/BioGRID) [PMID 29568061]; TIPARP (BioGRID) [PMID 35439318]; TJP2 (IntAct/BioGRID) [PMID 24255178, 35271311]; TMPO (BioGRID) [PMID 28902428]; TNIP2 (BioGRID) [PMID 27609421]; TNS2 (IntAct/BioGRID) [PMID 28330616, 28675297]; TRIM25 (BioGRID) [PMID 29117863]; TRIM31 (BioGRID) [PMID 34650049]; TRIM67 (BioGRID) [PMID 36215168]; TUBA1A (IntAct/BioGRID) [PMID 29568061]; TUBA1C (IntAct/BioGRID) [PMID 26496610]; UBC (IntAct) [PMID 26496610]; UBE4B (BioGRID) [PMID 29326975]; UBXN4 (BioGRID) [PMID 31536960]; UFL1 (BioGRID) [PMID 32807901]; USP11 (IntAct/BioGRID) [PMID 19615732].
PGAM5 interacts with VAV1 (IntAct/BioGRID) [PMID 31980649]; VCAM1 (IntAct) [PMID 22623428]; WWP2 (BioGRID) [PMID 31048545]; XIAP (BioGRID) [PMID 23201124, 36243803]; YAP1 (BioGRID) [PMID 25796446]; YWHAG (HPRD) [PMID 15324660]; ZBTB16 (IntAct/BioGRID/HPRD) [PMID 16169070]; ZBTB2 (BioGRID) [PMID 33301849]; ZC3H18 (IntAct/BioGRID) [PMID 29298432]; ZC3H7A (BioGRID) [PMID 30995489]; ZNF598 (BioGRID) [PMID 28685749]; ZNF746 (BioGRID) [PMID 25315684]; ZRANB1 (IntAct/BioGRID) [PMID 19615732, 35944360]; ZSCAN26 (IntAct/BioGRID) [PMID 26496610].
PGAM5 is in a complex with KEAP1 (CORUM) [PMID 18387606]; NFE2L2 (CORUM) [PMID 18387606].